cellular response to interleukin-7 (GO:0098761)
Rattus norvegicus, miEAA, GO Annotations indirect mature

microRNAs (2):
- rno-miR-141-3p
- rno-miR-1-3p
